double-stranded telomeric DNA binding
Canis lupus familiaris, Gene Ontology annotations

Binding to double-stranded telomere-associated DNA.

Identifier: GO:0003691
Parent terms: is a double-stranded DNA binding; is a telomeric repeat DNA binding
Aspect: molecular function
Evidence codes: IBA biological aspect of ancestor; IEA electronic annotation

Genes annotated directly (7):
- HMBOX1 (homeobox containing 1): enables, IEA
- XRCC6 (X-ray repair cross complementing 6): contributes to, IEA
- PURA (purine rich element binding protein A): enables, IEA
- TERF2 (telomeric repeat binding factor 2): enables, IBA; IEA
- TERF1 (telomeric repeat binding factor 1): enables, IBA; IEA
- RAD50 (RAD50 double strand break repair protein): enables, IBA; IEA
- XRCC5 (X-ray repair cross complementing 5): contributes to, IEA
